# PRR3

Organism: Homo sapiens
Source: Enrichr library Enrichr Submissions TF-Gene Coocurrence
Set type: genes that most often occur with a transcription factor in gene lists submitted by users
Resource: http://amp.pharm.mssm.edu/Enrichr

Genes (299):
ABCA1, ABCB1, ABCF1, ADGRG1, AGPAT1, AHNAK, ALDOA, ANGPTL4, ARHGEF2, ARID5B, ARRDC3, ASNS, ATAT1, ATF3, AURKB, B3GNT2, BAG6, BAIAP2, BASP1, BCL2, BCL3, BHLHE40, BRD2, BTG1, BTG2,
CACNA1A, CADM1, CARHSP1, CCN1, CCN2, CCND1, CCND2, CCND3, CCNL1, CD44, CDC20, CDC25A, CDCA7, CDK4, CDK6, CDKN1A, CEBPB, CEBPD, CELSR1, CEMIP2, CHD3, CHD6, CHEK2, CIRBP, CISD2,
CITED2, COLEC11, CORO1A, CPNE1, CSRP1, CSTB, CTDSP2, CTPS1, CXCR4, DAPK1, DDAH2, DDIT3, DDIT4, DDOST, DDR1, DDR2, DHRS3, DHX16, DHX8, DLC1, DNMT1, DNPEP, DPYSL2, DUSP1, DUSP4,
DUSP5, DUSP6, EFNA2, EGR1, EHMT2, EIF1, EIF4A2, ELOVL6, ENC1, ENO1, EPRS1, ETV5, EXOSC2, EZR, FADS1, FADS2, FANCA, FASN, FEM1C, FEN1, FKBP4, FLNB, FLOT1, FOS, FOSB,
FOXM1, FOXO3, FSCN1, FUS, FYN, FZD9, GABBR1, GADD45B, GDF15, GNAS, GNL1, GPI, GSE1, GTPBP4, H1-2, H2AX, HECA, HES1, HHAT, HMGA1, HMGB2, HMGCR, HMOX1, HNRNPU, HOOK1,
HOOK2, HSD17B8, HSP90AB1, HSPB1, HSPH1, ID1, ID2, ID3, IER2, IER3, IFRD1, ILF3, INSIG1, IRF1, IRS1, ITM2C, JUN, JUNB, KHSRP, KIFC1, KLF10, KLF4, KLF6, LBR, LDHA,
LEF1, LGALS1, LMNB1, LMO4, LRIG1, LRP8, LY6E, MARCKSL1, MBNL1, MCM2, MCM3, MCM6, MCM7, MDC1, MEST, MKNK2, MLF2, MRPL41, MRPS12, MRPS18B, MRPS7, MRTFA, MT2A, MYC, NAPSA,
NASP, NAV2, NCOA3, NCOR2, NDRG1, NEDD4L, NEURL1, NFIX, NFKBIA, NOL6, NOP2, NOTCH1, NPM3, NPPC, NR2F1, NR4A1, NREP, NRP1, ODC1, PA2G4, PATZ1, PCDHB16, PDPK1, PGF, PHGDH,
PHLDA1, PIGU, PIM1, PITRM1, PKM, PKN1, PLEC, PLK2, PMEPA1, POLR1B, POLR1G, POLR2D, POPDC1, PPIF, PPP1R10, PPP1R15A, PPRC1, PRG2, PRKCSH, PRNP, PRRC2A, PSAT1, PSMB9, PTP4A3, PXDN,
RARA, RBM14, RCC2, RGL2, RGS2, RHOB, RRM2, RXRB, SAMD4A, SDC4, SERPINB8, SERPINE2, SFPQ, SGK1, SHMT2, SLC19A1, SLC1A4, SLC20A1, SLC25A19, SLC29A1, SLC38A1, SLC38A2, SLC3A2, SLC7A5, SMAD3,
SMIM29, SOAT2, SOCS2, SOCS3, SOX4, SQSTM1, SRCAP, SRM, SRSF1, SRSF3, SRSF7, SSBP2, STMN1, TAPBP, TCF3, TFRC, TGIF1, THBS1, TIA1, TIMP2, TIMP3, TINAGL1, TNFAIP3, TNS3, TOP2A,
TPM1, TRAF3, TRIB1, TRIM8, TSC22D1, TSC22D3, TUBA1A, TUBB, TXNIP, TYMS, UHRF1, VAMP2, VARS1, VARS2, VEGFA, VIM, VSIG2, WSB1, YARS1, ZFP36, ZFP36L1, ZFP36L2, ZMIZ1, ZMYND8
